establishment of chromosome localization (GO:0051303)
Homo sapiens, miEAA, GO Annotations indirect mature

microRNAs (54):
hsa-miR-100-5p hsa-miR-103a-3p hsa-miR-1203 hsa-miR-124-3p hsa-miR-125a-5p hsa-miR-130b-3p hsa-miR-144-3p hsa-miR-151a-3p hsa-miR-152-3p hsa-miR-181b-5p hsa-miR-1910-5p hsa-miR-192-5p hsa-miR-19b-3p hsa-miR-210-3p hsa-miR-215-5p hsa-miR-25-3p hsa-miR-2861 hsa-miR-296-3p hsa-miR-30a-5p hsa-miR-30b-5p hsa-miR-30c-5p hsa-miR-30d-5p hsa-miR-30e-5p hsa-miR-3150b-3p hsa-miR-3196
hsa-miR-3197 hsa-miR-330-5p hsa-miR-378a-3p hsa-miR-423-3p hsa-miR-423-5p hsa-miR-4487 hsa-miR-449a hsa-miR-4505 hsa-miR-4524a-3p hsa-miR-455-3p hsa-miR-4649-3p hsa-miR-4784 hsa-miR-485-5p hsa-miR-5787 hsa-miR-593-5p hsa-miR-6075 hsa-miR-652-3p hsa-miR-6722-5p hsa-miR-6746-3p hsa-miR-6765-5p hsa-miR-6884-5p hsa-miR-7162-3p hsa-miR-744-5p hsa-miR-765 hsa-miR-769-5p
hsa-miR-877-5p hsa-miR-92b-5p hsa-miR-93-5p hsa-miR-99a-5p
